Transitional cell carcinoma of bladder
Homo sapiens, DisGeNET, curated associations

UMLS: C0279680
Class: Neoplastic Process

Associated genes (4):
- KRAS (KRas proto-oncogene, GTPase): score 0.42; CGI; 0 papers
- BCR (BCR activator of RhoGEF and GTPase): score 0.30; UNIPROT; 0 papers
- FLT1 (fms related receptor tyrosine kinase 1): score 0.30; UNIPROT; 0 papers
- RET (ret proto-oncogene): score 0.30; UNIPROT; 0 papers
